# collagenase

Organism: Homo sapiens
Source: Harmonizome dataset GeneRIF Biological Term Annotations
Set type: biological term
Association: gene-biological term associations from literature-supported statements describing functions of genes
Measurement: association by literature curation

Genes (34):
APCS, ATF3, COL1A1, COL1A2, CTSK, CXCL10, CXCL9, DDR1, ETS1, FCN3, FOS, GPX4, ITGA5, ITGB1, MAPK1, MAPK3, MMP1, MMP13, MMP14, MMP2, MMP3, MMP8, MMP9, MRC2, MTA1,
PLAUR, PRKCI, PRKCZ, RAC1, SFN, STAT3, TEK, WNT5A, YWHAB
